Organism: Mus musculus
Source: Gene Ontology annotations
Aspect: biological process
Evidence codes: IEA electronic annotation; ISO sequence orthology; ISS sequence or structural similarity

Genes annotated directly (4):
- Ap3d1 (adaptor-related protein complex 3, delta 1 subunit): involved in, IEA; ISO
- Slc30a2 (solute carrier family 30 (zinc transporter), member 2): involved in, ISS; IEA; ISO
- Slc30a3 (solute carrier family 30 (zinc transporter), member 3): involved in, IEA; ISO
- Slc30a4 (solute carrier family 30 (zinc transporter), member 4): involved in, IEA; ISO

GO term: zinc ion import into lysosome
The directed import of zinc(2+) from the cytosol, across an organelle membrane, into a lysosome.
Identifier: GO:0140916
Parent terms: is a lysosomal transport; is a vacuolar transmembrane transport; is a zinc ion import into organelle
